Organism: Mus musculus (genes given as human orthologs)
Source: Harmonizome dataset MPO Gene-Phenotype Associations
Set type: phenotype
Association: gene-phenotype associations from phenotyping studies of knockout mice
Measurement: association by various assays depending on phenotype

Genes (14):
AGL, ASCC3, BMP5, FGF21, FGFR3, LIMK2, LTA, PTH1R, PTPRE, SLC40A1, SOCS2, SOX13, TNF, XIAP

Gene list: long tibia
increased length of the medial and larger of the two bones of the lower leg (Mammalian Phenotype Ontology, MP_0004357)
Link: http://www.informatics.jax.org/searches/Phat.cgi?id=MP:0004357
